Organism: Homo sapiens
Source: Gene Ontology annotations
Aspect: molecular function
Evidence codes: IBA biological aspect of ancestor; IDA direct assay; IEA electronic annotation; IMP mutant phenotype; NAS non-traceable author statement

Genes annotated directly (6):
- AMBN (ameloblastin): enables, IEA
- AMELX (amelogenin X-linked): enables, IMP PMID:1483698; IDA PMID:1734713; IDA PMID:2509010; IBA; 1 more
- AMELY (amelogenin Y-linked): enables, IDA PMID:1734713; IBA
- ENAM (enamelin): enables, IBA
- STATH (statherin): enables, NAS PMID:1718282
- TUFT1 (tuftelin 1): enables, NAS PMID:12489194

GO term: structural constituent of tooth enamel
The action of a molecule that contributes to the structural integrity of tooth enamel.
Identifier: GO:0030345
Parent terms: is a extracellular matrix structural constituent conferring compression resistance
